Transcription factor: XPA (XPA, DNA damage recognition and repair factor)
Species: Homo sapiens
Database: ChEA3 tissue library, all tissues
Content: genes co-expressed with the factor in samples of this tissue

Co-expressed genes (300):
IPO7P1, SLC26A10P, ENPP7P2, TRBV7-6, RP5-1174J21.1, PARD3B, RP11-290L7.3, GPR141, ZNF837, IDO2, RP11-175B9.3, MIIP, RP11-736N17.11, ITGAD, SRP14, NCKAP5, RPL5P4, RPL7P47, KRT42P, NAGS, CCDC74A, RP11-157G21.2, RPS11P5, RP11-26H16.1, NGDN,
RP11-734J24.1, USP20, YWHAQP5, XTBD1, AC007881.4, RPS3AP49, GNG5, RPLP2P1, SLC27A5, CTD-2290C23.1, RP11-613M5.2, RPS3AP5, H3P6, TKTL2, NXT1, RP11-25I15.1, ERP44, CATSPER2, RP11-24H1.1, TMEM242, RPL21P18, RP1-228H13.1, WRAP53, RP11-267J23.1, RP11-210N13.1,
MARK2P9, TMEM17, GOLT1B, RPL18AP15, NACA3P, RPS3AP47, RP11-203F10.6, AC004453.8, RP11-336N8.3, ZNHIT3, HLA-DRA, CWC27, RIC3, RP11-318C24.1, RPL7P6, AP000936.1, RPL13AP, RP13-585F24.1, RP1-161C16.1, RP11-339A7.1, RP11-829H16.2, RP11-383G10.3, UBLCP1, AKAP9, KMT5C,
POU3F3, MYADML, RPL21P129, SNRNP27, AC010468.1, PPIAP21, RP11-306I1.1, CTC-281F24.3, RP11-490K7.1, RPL21P134, RPL5P9, RPL31P7, NDUFA7, AC016712.2, SLC23A3, WDR93, ZDHHC4P1, RP11-366M4.1, RPL21P7, NDUFV2P1, YWHAQ, ZNF775, TRAPPC5, RPS6P25, LSM10,
RPL21P8, TMPRSS9, RPL12P25, OR13A1, TADA2A, SMPD4P1, RPL3P2, AC108039.3, AC013404.1, RP11-778J16.2, AC079250.1, RPL10P3, RPSAP7, RP11-30K9.1, ZIK1P1, RP11-10G12.1, EEF1A1P19, FOXG1, RP11-16F15.2, RP11-619A10.1, HNRNPA1P12, TTC3, GTF2IP11, SNRPCP16, ISCA2,
PRELID1P1, RPL31P59, RPL34P31, AP006285.1, AP006285.2, PYURF, B3GALNT2, FKBP3, RPS2P55, RP11-346D6.4, CTD-2550O8.7, UBBP5, RNF138P1, RP4-800G7.1, RP11-546B8.1, ARID4A, RPL34P27, ZC3H8, RP11-745A24.2, FRG1HP, RPS18P6, RPL23AP28, CEP41, GSTA4, C18orf32,
HSD11B1L, CST5, AC008565.1, RPS27P23, ANKRD36, RPS3AP39, FTH1P23, GUSBP5, RP5-882O7.1, CCDC157, RPL37P23, AC022210.2, AC007365.4, DYNLT2B, PAIP2, SELENOH, PDE6A, MAP1LC3B2, SRARP, BMP8A, AC097523.1, CTD-3035D6.1, NICOL1, SPDYE21, DTD1,
LRRFIP1P1, HNRNPA1P46, RP3-522P13.1, LYRM1, RP11-118H4.1, RPL23AP57, ERCC4, SPATA4, COMMD6, DENND5B, RP11-778D9.4, C12orf42, RPL5P17, RPL17P33, LDHBP2, RPL21P75, SSBP2, YAE1, CALM2, RP11-106J23.1, RPL7P9, CLCC1, RPL21P39, AMZ2P1, FADS6,
RP1-182O16.1, CYRIB, RPS15AP11, RP11-288E14.2, GDPD4, GPR65, RPL21P33, RPL7P33, LSM7, AC079767.3, RPLP1P6, NBDY, GUSBP2, CD1C, NDUFB8, RP11-551L14.4, RP11-347C12.1, EEF1A1P8, RPS23P1, RPS3AP43, CTD-2270N23.1, RP11-140L24.3, TCF23, PIN1, RP11-346C16.4,
TAGLN2P1, RP11-95P9.1, CMC1, FKTN, MPLKIP, RP11-489M13.1, RPL5P3, RP3-423B22.5, EEF1A1P22, AP000568.2, TCEAL2, RP11-112N19.2, RPL6P7, ZNF846, CARD14, STMN1, DPAGT1, ARL3, C1orf216, CYLD, ARLN, RP11-983G14.3, CNIH2, RP11-84H6.1, EEF1A1P30,
RPL15P18, RPL13P12, SMIM8, TRAJ54, RPL34P1, PRAF2, FTH1P8, RPS2P28, RP11-420H19.3, RP4-635E18.9, RP11-7D5.2, MISO1, RNF207, RPS26P15, FTLP3, RPS4XP20, PAXX, RPL19P21, RP11-472I20.5, RP11-289K10.1, RPL7P23, RPL10P15, CCDC66, KLHL2P1, RP11-561B11.1,
ZSCAN30, ADGRD2, RP11-435F17.1, RP11-80H18.3, RP3-499B10.3, CASP16P, AC139085.2, MRPL57, COA3, RPL31P1, CTB-167G5.3, RP3-486I3.4, COX14, COMMD3, RP11-529H20.3, BEX4, RP11-169K16.8, MRPL39, CTDSPL2, CRYZL1, RP11-333A23.2, RPL15P20, RP11-64K7.1, RPL5P1, AC013410.1
